Set: DVL2
Species: Homo sapiens
Database: Enrichr library Enrichr Submissions TF-Gene Coocurrence
Set type: genes that most often occur with a transcription factor in gene lists submitted by users
Resource: http://amp.pharm.mssm.edu/Enrichr

Genes (299):
ABCB1, ABL1, ACLY, ACTB, ACTG1, ACTN1, ACTN4, AGRN, AHNAK, AKAP1, AKAP8L, AKT1, AKT2, ALDOA, APOE, ARHGDIA, ARHGEF2, ARID1A, ARRB2, ATAD3A, ATF3, ATXN2L, AURKB, AXIN1, BAIAP2,
BAX, BCL2, BCL2L1, BCL6, BHLHE40, BTG2, CAD, CCND1, CCND2, CD44, CDC25B, CDC6, CDK1, CDK2, CDK4, CDK6, CDK9, CDKN1A, CDKN1B, CDT1, CEBPB, CELSR1, CHD3, CHD6, CHD7,
CHEK2, CIC, CIRBP, CLCN7, COLEC11, CPNE1, CREBBP, CRK, CSTB, CTDSP2, CTNNB1, DBN1, DBP, DDAH2, DDIT4, DDOST, DDR2, DDX5, DLC1, DLG4, DNAJB1, DNM2, DNMT1, DNMT3A, DNPEP,
DPYSL2, DUSP1, DUSP6, DVL1, DVL3, E2F1, EEF2, EFNA2, EGFR, EGR1, EIF4B, EIF5A, ENO2, EP300, EPRS1, ERBB2, ERF, FADS1, FANCA, FASN, FBF1, FGFR1, FKBP5, FLCN, FLNA,
FLNB, FN1, FOS, FOXO3, FSCN1, FTH1, FXR2, FZD2, FZD9, GADD45A, GADD45B, GADD45G, GAPDH, GDF15, GIGYF1, GIT1, GPI, GRN, GSK3B, GTF2I, H2AX, HDAC2, HDAC5, HHAT, HIF1A,
HMGA1, HMOX1, HNRNPU, HNRNPUL1, HOOK1, HOOK2, HSP90AA1, HSP90AB1, HSPA8, HSPB1, HSPH1, HYAL1, ID3, IGF1R, ILF3, INPPL1, IRF2BP2, IRS2, ISYNA1, ITM2C, JUN, JUNB, JUP, KAT2A, KCNH4,
KDM6B, KHSRP, KLF16, KPNB1, LASP1, LDB1, LDLR, LENG8, LGALS3BP, LLGL1, LMNA, LMNB2, LRIG1, LRP1, LTBP4, LZTS2, MAP4K4, MAPK1, MCM2, MCM5, MCM7, MDC1, MEF2D, MELTF, MINK1,
MLF2, MRPS12, MRPS7, MRTFA, MSH6, MTOR, MYBBP1A, MYC, MYH9, NAB2, NAPSA, NCOA3, NCOR2, NDRG1, NEURL1, NFKB2, NFKBIA, NOTCH1, NPM1, NPPC, NR1D1, NR3C1, NR4A1, NR5A1, PARP1,
PCYT2, PDLIM7, PDPK1, PELP1, PER1, PFAS, PFN1, PGF, PHGDH, PIAS4, PIGU, PIK3R1, PIK3R2, PIM1, PIM3, PITRM1, PKM, PKN1, PLEC, PML, POLD1, POLR1B, POLR1G, POLR2A, POLR2D,
PRG2, PRKCSH, PRNP, PRRC2A, PTBP1, PTEN, PTP4A3, PTPN1, PXDN, RAC1, RALGDS, RARA, RELA, RHOA, RHOB, RPA1, RPS6KA1, RRM2, RTN4, SCRIB, SERPINB8, SET, SHC1, SHMT1, SIRT1,
SLC1A5, SLC29A1, SLC2A1, SLC3A2, SMAD3, SMAD7, SMARCA4, SMIM29, SOAT2, SPTBN1, SQSTM1, SRC, SRCAP, SREBF1, SREBF2, SRRT, STAT1, STAT3, STIP1, STMN1, TCF3, TFRC, TGIF1, TNFAIP3, TOP2A,
TP53, TPM1, TRAF3, TRIM28, TRIO, TRIP6, TSC22D3, TUBB, TXNIP, U2AF2, UBC, UBTF, VAT1, VCL, VEGFA, VIM, WBP2, WDR81, WEE1, XPO1, YWHAZ, ZFP36L1, ZMYND8, ZYX
